Regulator: NFIA (nuclear factor I A)
Species: Homo sapiens
Database: RegNetwork

Targets (8):
ALB, ALDOA, CDKN1A, CREBBP, F9, NR3C1, PCK2, TP53
